# MP_CACHEXIA

Organism: Mus musculus
Source: MSigDB 2026.2.Mm, Mammalian Phenotype Ontology

general weight loss and wasting occurring in the course of chronic disease

Members (118):
1700016L21Rik Abcb1a Abl1 Aire Alpl Arih2 Asah1 Ascl5 Atp2a2 Atp7a Atp8a2 Atr Atxn1 Atxn1l Bace1 Bcl2 Bhlha15 Bub1b C9orf72 Cacnb4 Cavin3 Cd74 Cftr Cntn1 Col10a1
Ctsd Ctsf Ctsl Cux1 Cycs Dab1 Derl2 Dnajc11 Dsg3 Dst Ednrb Egfr Elf3 Ercc2 Fan1 Foxj1 Foxn1 Foxp3 Fshr Fto Galc Gimap5 Glb1 Gpr132 Gt(ROSA)26Sor
Hacd2 Hells Hgs Hmbs Hmgb1 Hmox1 Hnf1a Htr3a Hydin Ifit1 Ighmbp2 Il10 Il2 Il2ra Inha Inhba Inpp5d Kif26a Lama2 Lhx3 Lmod3 Mapt Mbd5 Mecp2 Med30
Mefv Mmp14 Mpv17 Mrpl3 Mtm1 Ncoa3 Ndfip1 Nfe2l2 Nkx2-3 Notch3 Nr1h4 Ostm1 Parl Pax7 Pkp3 Plau Plg Ppargc1a Pthlh Ptprs Rab8a Rag2 Rb1 Relb Ryk
Scgb1a1 Sclt1 Skil Slc19a3 Slc40a1 Slc4a4 Sprtn Tgfb1 Tnip1 Traf2 Trp73 Twist2 Twsg1 Wwox Zdhhc13 Zfand2b Zfp106 Zmpste24

Exact source: MP:0005150
